labyrinthine zone
Homo sapiens, Harmonizome dataset TISSUES Text-mining Tissue Protein Expression Evidence Scores

The murine placenta consists of two main fetally derived compartments: the labyrinthine zone and the junctional zone. (BRENDA Tissue and Enzyme Source Ontology, BTO_0005404)

Set type: tissue
Association: protein-tissue associations from automated text-mining of biomedical literature
Measurement: association by text-mining

Genes (170):
CRLF1, ASCL2, ESX1, GCM1, TFEB, SNX13, HS6ST1, CACNB3, NCOA6, FGF3, SLC2A3, SLC38A2, PHLDA2, LAMA2, VBP1, TEAD3, SLC13A4, ELOA, TLE2, HK3, BMP8A, ESYT1, RSPO3, GRB10, SLC13A1,
HS6ST2, MAP2K2, SLC27A1, UBP1, PITPNB, HLA-E, HSD11B2, TLE3, PLIN4, SLC26A7, IGF2R, SNTA1, PGRMC1, ELOB, ADD3, PLAC1, HSD11B1, SLC2A1, TFEC, LYPLA1, A1BG, SLC38A4, DGKZ, USP7, IGF2,
RRAS2, STK3, B3GALNT1, DGKA, PATE1, MAP2K1, HIF1A, MAX, PAK4, SLC27A4, CCN6, CSHL1, STK26, CITED1, BMP8B, ELF5, HES3, NR3C1, SLC34A2, ESRRB, ADGRL4, CSH2, ACHE, BAGE2, CYTH1,
SOCS3, CREG1, TES, GJB3, ID2, MNX1, KIRREL1, PPARG, CCN5, SLC26A2, DYNC1I2, PALLD, SLC26A6, GJB2, MAPK1, DST, POU3F4, SPINT1, CCN3, PRSS8, NCS1, HLA-B, LONP1, TTPA, ZNF185,
FLT1, CCN4, SETD2, MCAT, EIF2AK3, PLK2, EGLN3, PDHX, FGF10, PSG9, DNAH8, FOS, HSD17B2, BPGM, SLC26A3, STXBP1, WFDC2, HEY2, WIPF2, ENPP1, HOXA1, RRAS, TNFRSF11B, UNK, HPN,
APOC2, TRIAP1, PCSK6, GPX3, TFE3, PRLH, ST14, HSP90AB1, SLC22A1, KLF5, SLC16A2, CDX2, CTSC, PRIMA1, CSH1, FURIN, ALPG, ALPL, NRL, G6PC1, ALPP, PRL, CLEC3B, WDR20, EOMES,
TXNRD3, HGFAC, PCSK7, GRM1, GREM2, EFNB1, CIB1, PRF1, VCP, FOLR1, BCKDHA, GH1, USF2, TAC1, LIFR, MUSK, IGFBP6, CDH11, BDKRB2, ANXA7
